LAPTM4A (Homo sapiens): relations recorded in MSigDB transcription factor motif sets

LAPTM4A has its expression controlled by FOXN1; HAND1; IRF7; SP1.